# sitosterolemia 1

Organism: Drosophila melanogaster
Source: Alliance of Genome Resources disease annotations
Evidence codes: IEA electronic annotation

A sitosterolemia that has material basis in homozygous or compound heterozygous mutation in the ABCG8 gene on chromosome 2p21.

Associated genes (1):
- CG31121 (uncharacterized protein): implicated via orthology, IEA based on ABCG8 (Hsa)

Identifier: DOID:0070634
Synonyms: STSL1
Parent terms: is a sitosterolemia
